# chordate pharynx development

Organism: Sus scrofa
Source: Gene Ontology annotations
Aspect: biological process
Evidence codes: IEA electronic annotation

The process whose specific outcome is the progression of cordate pharynx over time, from its formation to the mature structure.

Genes annotated directly (3):
- CHRD (chordin): involved in, IEA
- EDNRB (endothelin receptor type B): involved in, IEA
- FOXE1 (forkhead box E1): involved in, IEA

Identifier: GO:0160093
Parent terms: is a pharynx development
